Organism: Mus musculus
Source: Gene Ontology annotations
Aspect: cellular component
Evidence codes: IBA biological aspect of ancestor; IDA direct assay; IEA electronic annotation; ISA sequence alignment; ISM sequence model; ISO sequence orthology; ISS sequence or structural similarity

Genes annotated directly (12):
- Dnai1: part of, IBA; IEA; ISO
- Odad1: part of, ISS; ISO
- Dnaaf19: part of, IEA
- Dnah9: part of, IDA (part of tracheal epithelial cell; part of trachea) PMID:27353389
- Dnal1: part of, ISA PMID:15845866
- Dnai2: part of, IBA; IEA; ISO
- Dnah5: part of, IDA (part of tracheal epithelial cell; part of trachea) PMID:27353389; IBA; IEA; ISO
- Dnah17: part of, ISS; ISO; ISM PMID:9373155
- Nme8 (NME/NM23 family member 8): part of, IEA; ISO
- Dnah8: part of, IBA; ISM PMID:9373155
- Cfap70 (cilia and flagella associated protein 70): part of, ISS; ISO
- Dync1i2: part of, IDA (part of tracheal epithelial cell; part of trachea) PMID:27353389

GO term: outer dynein arm
Outer arm structure present on the outer doublet microtubules of ciliary and flagellar axonemes. Outer dynein arms contain 2-3 heavy chains, two or more intermediate chains and a cluster of 4-8 light chains. Inner and outer dynein arms have different functions in the generation of microtubule-based motility.
Identifier: GO:0036157
Synonyms: outer dynein arm complex
Parent terms: is a axonemal dynein complex
